# epithelioid sarcoma

Organism: Homo sapiens
Source: Rat Genome Database disease ontology annotations
Evidence codes: IEP expression pattern

A connective tissue cancer that is characterized by the presence of epithelioid cells forming nodular patterns and has material basis in mesenchymal tissue.

Genes annotated directly (1):
- SMARCB1 (SWI/SNF related BAF chromatin remodeling complex subunit B1): IEP PMID:19033866

Identifier: DOID:6193
Synonyms: epithelioid cell sarcoma; epithelioid sarcomas
Parent terms: is a sarcoma; is a connective tissue cancer; is a mesenchymal cell neoplasm
